PMC4927116-pone.0158279.s006.xlsx-Down-regulated genes-Table S2 Down-regulated Genes By PGL In A549 Cells
Homo sapiens, Enrichr library Rummagene signatures

Study: PMC4927116
Set type: gene sets mined from supplementary tables of open-access papers
Resource: https://rummagene.com/

Labelled down (358):
PSMD12, STARD13, USP15, NR1D2, MKLN1, ABL2, ANKRD12, CATSPERG, ZMYM1, RANBP6, CHIC2, HCFC2, IFT80, SEC61B, SLC41A2, FNTA, HELQ, TTC36, CEACAM6, BDP1, NAP1L2, PPP2R2A, ZNF880, TIGAR, PCNP,
CCDC91, KIF5B, GOLT1A, PAIP2, KLRC4, DYNC2H1, STXBP3, DNAJB9, REV3L, SIRT1, CEACAM5, FGF1, PSG8, PSG9, ZNF267, USP53, PTBP2, RGMA, RASA1, FAM135A, RICTOR, KLK14, DNAJB2, PRKAB2, GOLGA4,
SNRPGP15, GRIN2C, ARHGAP5, KIRREL3, WASHC4, MAF, GMFB, CRLS1, LRRC66, GGN, FOXN2, SENP7, MRGPRD, LYSMD3, GDF6, ALOXE3, ACTR6, UBA6, UBE2W, TRIP11, ISG20, TRAPPC6B, ZFYVE16, MIA, RCHY1,
VGLL3, ASCC3, CHMP2B, ARL8B, ARF4, MCTP1, TMEM167A, DMXL1, ZNF292, PRPF38B, FGF8, POMP, ZMYM5, LARP4, GOLT1B, RRM2B, MMP25, SEC61G, OCIAD2, TRPM7, DPH3P1, PSG4, C1QTNF12, ZNF622, BCAS2,
EIF1AX, AASDH, PRKACB, KLRC2, DHX36, BNIP2, RAP1B, TRAM1, AOC2, PURB, ESCO1, SMARCAD1, GZMM, PSG6, MIX23, UFM1, RIF1, FRMD6, DNTTIP2, PSPN, CD274, AMMECR1, AMD1, AGL, STK38L,
GNA13, GADD45A, GAR1, MAP9, HSPA4L, PCDH1, CLDN1, PSG7, SUCO, AGR2, NAA30, LCE1B, LTA, COL4A1, AZIN1, MPIG6B, TOMM70, ZUP1, LCE1C, GADD45B, SYNE1, TRIAP1, GFRA1, FAM241A, LCE1E,
MAB21L3, ATP6V1D, BAZ2B, H3-3A, CLK1, ARL5B, SMARCA5, MED13, PAWR, TBC1D23, BEX2, GXYLT1, H1-6, CENPC, SLC36A4, SUB1, COPS2, NPPB, SGMS2, RIMOC1, ABCE1, EIF1AY, N4BP2L2, DENND4A, HDAC9,
CLGN, HECTD2, SYTL2, SYT1, ELOC, SLCO1B7, PSG3, ZMYM2, SCN9A, PAIP1, TMEM156, CCDC68, UHMK1, HAT1, PCF11, SELPLG, SOCS4, SLCO1B3, FLRT2, ATP6V1C1, ETS1, DEPDC7, POLK, VCPKMT, NMD3,
POF1B, CALM2, SERPINB8, TAF13, SEC24D, PRICKLE2, PFKFB4, ZNF711, ABCC9, BIRC2, RALGAPA1, JMJD1C, EIF4E, TXNIP, TNFRSF12A, OSBPL8, VPS13C, RASEF, MDM2, SULT1B1, CLDN9, TMEM126A, PLS1, KIFAP3, PPP1CB,
SERP1, BBS10, EDEM3, PSG1, TFPI, ZBTB6, APPBP2, UBR3, CAPZA2, H1-2, LAMC2, PUS7L, LAMTOR3, MOB3B, ZBTB41, EEA1, LACTB2, ARTN, AMTN, CD2AP, TMEM45A, VBP1, DSC2, CADM1, ACSL4,
SF3B6, CEACAM1, KSR2, CCDC82, KLHL28, TXNL1, ZDBF2, MRPL1, BLOC1S2, NEMF, TAS2R10, NEK7, RLF, RAP1BL, FAM209B, RIOK3, BEX1, COG3, FGF2, ARRDC4, DPH3, AADAC, TFAM, TAF2, SCYL2,
SBDS, TMED5, PPIL4, CWC22, CTNNAL1, MOSPD1, CMTR2, MXD1, CHD9, TGFBR1, CREB5, CHIC1, SIKE1, ZNF770, ABHD13, LTN1, MMP14, SLCO1B1, COL4A2, TP53INP1, PKN2, SSR3, PPP2R3C, SMC5, GLS,
GINM1, FNIP1, ATP13A3, SRP9, RNF11, AASDHPPT, XRN1, SCFD1, SLC8A2, ZNF800, EIF5A2, EID2, PRPF40A, SLAMF7, LMCD1, H3-5, ESF1, UBLCP1, RB1, SLC19A2, SCOC, HYCC2, USP47, FGB, SLC6A13,
PTGES3, CLTB, CHORDC1, TM9SF3, DNAJB4, RBM7, AOC3, PRKAA2, KCNQ3, PIK3C2A, CCNH, ARHGAP29, FBXO28, COL20A1, TDG, ZNF791, TNC, ZNF638, SNRPG, TBK1, FER, LEMD3, MTERF3, KLHL4, SACS,
CEACAM7, RAB1A, FAM209A, DHRS2, NAV3, SNAPC1, PLOD2, RANBP2
